torsion dystonia 2
Drosophila melanogaster, Alliance of Genome Resources disease annotations

A dystonia that initially involves the distal limbs and later involves the neck, orofacial, and craniocervical regions, and has material basis in autosomal recessive inheritance of homozygous or compound heterozygous mutation in the hippocalcin (HPCA) gene on chromosome 1p35.

Identifier: DOID:0090038
Synonyms: dystonia musculorum deformans 2; dystonia musculorum deformans type 2; DYT2; HPCA-RELATED CONDITION; torsion dystonia 2, autosomal recessive; torsion dystonia 2, autosomal recessive type
Parent terms: is a autosomal recessive disease; is a Dystonia Musculorum Deformans
Evidence codes: IEA electronic annotation

Associated genes (1):
- Nca (Neurocalcin): implicated via orthology, IEA based on HPCA (Hsa)
